microRNA pathway
Homo sapiens, Rat Genome Database Pathway Ontology annotations

MicroRNAs (miRNAs) are a large family of small RNAs involved in the post-transcriptional regulation of gene expression. The biogenesis and function of miRNA is subject to complex control. Deregulation of miRNA expression has been linked to many diseases including cancer.

Identifier: PW:0000808
Parent terms: is a small non-coding RNA pathway
Evidence codes: TAS traceable author statement

Genes annotated directly (35):
- ADAR (adenosine deaminase RNA specific): TAS PMID:22001383
- ADARB1 (adenosine deaminase RNA specific B1): TAS PMID:22001383
- AGO1 (argonaute RISC component 1): TAS PMID:20484662
- AGO2 (argonaute RISC catalytic component 2): TAS PMID:20484662
- AGO3 (argonaute RISC catalytic component 3): TAS PMID:20484662
- AGO4 (argonaute RISC component 4): TAS PMID:20484662
- CNOT1 (CCR4-NOT transcription complex subunit 1): TAS PMID:23337855
- CNOT10 (CCR4-NOT transcription complex subunit 10): TAS PMID:23337855
- CNOT2 (CCR4-NOT transcription complex subunit 2): TAS PMID:23337855
- CNOT3 (CCR4-NOT transcription complex subunit 3): TAS PMID:23337855
- CNOT6 (CCR4-NOT transcription complex subunit 6): TAS PMID:23337855
- CNOT6L (CCR4-NOT transcription complex subunit 6 like): TAS PMID:23337855
- CNOT7 (CCR4-NOT transcription complex subunit 7): TAS PMID:23337855
- CNOT8 (CCR4-NOT transcription complex subunit 8): TAS PMID:23337855
- CNOT9 (CCR4-NOT transcription complex subunit 9): TAS PMID:23337855
- DCP1B (decapping mRNA 1B): TAS PMID:24352420
- DCP2 (decapping mRNA 2): TAS PMID:24352420
- DDX6 (DEAD-box helicase 6): TAS PMID:24352420
- DGCR8 (DGCR8 microprocessor complex subunit): TAS PMID:20661255
- DICER1 (dicer 1, ribonuclease III): TAS PMID:20661255
- DROSHA (drosha ribonuclease III): TAS PMID:20661255
- EDC3 (enhancer of mRNA decapping 3): TAS PMID:24352420
- EDC4 (enhancer of mRNA decapping 4): TAS PMID:24352420
- PABPC1 (poly(A) binding protein cytoplasmic 1): TAS PMID:23337855
- PAN2 (poly(A) specific ribonuclease subunit PAN2): TAS PMID:23337855
- PAN3 (poly(A) specific ribonuclease subunit PAN3): TAS PMID:23337855
- PATL1 (PAT1 homolog 1, processing body mRNA decay factor): TAS PMID:24352420
- RAN (RAN, member RAS oncogene family): TAS PMID:19965479
- TARBP2 (TARBP2 subunit of RISC loading complex): TAS PMID:20661255
- TNRC6A (trinucleotide repeat containing adaptor 6A): TAS PMID:20484662
- TNRC6B (trinucleotide repeat containing adaptor 6B): TAS PMID:20484662
- TNRC6C (trinucleotide repeat containing adaptor 6C): TAS PMID:20484662
- TUT4 (terminal uridylyl transferase 4): TAS PMID:23622238
- TUT7 (terminal uridylyl transferase 7): TAS PMID:23622238
- XPO5 (exportin 5): TAS PMID:19965479
